Phenotype: Sudden unexpected death in epilepsy
Species: Homo sapiens
Database: Human Phenotype Ontology gene annotations
Description: Sudden unexpected death in epilepsy (SUDEP) is a sudden, unexpected, witnessed or unwitnessed, non-traumatic and non-drowning death, occurring in benign circumstances, in an individual with epilepsy, with or without evidence for a seizure and excluding documented status epilepticus, in which postmortem examination has not revealed a cause of death.
Identifier: HP:0033258
Synonyms: SUDEP
Parent terms: is a Sudden death

Genes with this phenotype in their diseases (10):
- TBC1D24 (TBC1 domain family member 24): developmental and epileptic encephalopathy, 16 (OMIM:615338, 1/2)
- SHQ1 (SHQ1, H/ACA ribonucleoprotein assembly factor): neurodevelopmental disorder with dystonia and seizures (OMIM:619922, 1/2)
- UBR7 (ubiquitin protein ligase E3 component n-recognin 7): Li-Campeau syndrome (OMIM:619189, 1/7)
- GUF1 (GTP binding elongation factor GUF1): developmental and epileptic encephalopathy, 40 (OMIM:617065, 1/3)
- CPLX1 (complexin 1): developmental and epileptic encephalopathy, 63 (OMIM:617976, 1/3)
- FIG4 (FIG4 phosphoinositide 5-phosphatase): bilateral parasagittal parieto-occipital polymicrogyria (OMIM:612691, 2/6)
- WWOX (WW domain containing oxidoreductase): developmental and epileptic encephalopathy, 28 (OMIM:616211, 3/6)
- SCN1A (sodium voltage-gated channel alpha subunit 1): developmental and epileptic encephalopathy 6B (OMIM:619317, 1/9)
- SLC32A1 (solute carrier family 32 member 1): generalized epilepsy with febrile seizures plus, type 12 (OMIM:620755, 1/34)
- JKAMP (JNK1/MAPK8 associated membrane protein): neurodevelopmental disorder with seizures and impaired intellectual and language development (OMIM:621533, 1/1)

Genes in whose patients this phenotype was looked for and not seen (1):
- SCN8A (sodium voltage-gated channel alpha subunit 8): developmental and epileptic encephalopathy, 13 (OMIM:614558, 0/7)
